# serine protease inhibitor complex

Organism: Gallus gallus
Source: Gene Ontology annotations
Aspect: cellular component
Evidence codes: IEA electronic annotation

A heterodimeric protein complex that contains a serine protease inhibitor and a protease; formation of the complex inhibits serine protease activity.

Genes annotated directly (1):
- PLAT (plasminogen activator, tissue type): part of, IEA

Identifier: GO:0097180
Synonyms: serine-type endopeptidase inhibitor complex; serpin complex
Parent terms: is a protease inhibitor complex
